# 3'-5' RNA helicase activity

Organism: Canis lupus familiaris
Source: Gene Ontology annotations
Aspect: molecular function
Evidence codes: IBA biological aspect of ancestor; IEA electronic annotation

Unwinding of an RNA helix in the 3' to 5' direction, driven by ATP hydrolysis.

Genes annotated directly (2):
- DHX38 (DEAH-box helicase 38): enables, IBA; IEA
- DHX40 (DEAH-box helicase 40): enables, IBA; IEA

Genes annotated directly: enables, IEA (4):
AQR DHX9 SUPV3L1 YTHDC2

Identifier: GO:0034458
Synonyms: 3' to 5' RNA helicase activity; ATP-dependent 3' to 5' RNA helicase activity; ATP-dependent 3'-5' RNA helicase activity
Parent terms: is a RNA helicase activity
